abnormality of lower limb bone
Homo sapiens, Harmonizome dataset HPO Gene-Disease Associations

Link: http://compbio.charite.de/hpoweb/showterm?id=HP:0040069
Set type: phenotype
Association: gene-phenotype associations by mapping disease genes to disease phenotypes
Measurement: association by data aggregation

Genes (388):
BPNT2 HBA2 SMOC1 SLC35D1 RNU4ATAC ARVCF TRPV4 SHOX FANCC ESCO2 CHSY1 SMC3 KMT2A MYH8 CHRNG LMX1B CEP41 PHEX TTC8 FANCA LIFR CREBBP ATP7A SEMA3A PLOD3
PTEN PIK3CA TMEM231 TCTN2 IFT27 PRG4 MIPOL1 B3GLCT PHF6 BRIP1 HPGD WDR35 FGFR2 CUL7 LMNA TP63 RAB33B BBS12 IL17RD GUSB GNPTG FLNB ERCC4 UBE2A CD96
TMEM237 BBS9 TNNI2 FBLN1 BBS10 HYLS1 MAFB GLB1 MMP9 PITX1 FANCF SOX11 PLEKHM1 MAN2B1 B3GAT3 ALPL GP1BB B9D2 SMC1A SATB2 PHGDH KAT6B PROK2 MEGF8 PEX5
TPM2 VDR TBX2 PALB2 EIF2AK3 ZBTB16 RAB23 SUMF1 NOTCH2 FGF9 OBSL1 B9D1 FGD1 ORC6 DCHS1 MMP13 NDN TCTN1 PCNT FUCA1 NSMF TBX4 KIF7 FMR1 SERPINF1
BBS7 DDR2 MBD5 HESX1 XYLT1 ANOS1 TTC21B PIGL ERCC2 RET POR NPR2 CC2D2A ORC4 GJA1 IFT172 ATR ALOX12B INPPL1 DOK7 CEP290 FEZF1 HOXD10 DYNC2H1 CCN6
WNT7A DDX59 FANCG SLC39A13 CANT1 DUSP6 COL2A1 GLI3 MMP14 SKI PRDM16 ZBTB20 ATRX BBS5 FLRT3 ZDHHC15 FKBP10 CTSK LTBP2 KCNJ2 NIPBL GNAS RIPK4 B3GALT6 MYH3
SCARF2 VPS13B ZMPSTE24 ERCC1 ERCC6 HDAC4 BMPR1B COMP SIL1 UFD1 ADAMTSL2 RAPSN CLCN5 TACR3 NSUN2 ARL13B DYNC2I2 ADAMTS10 RAD21 FNBP4 SLC2A10 RAB3GAP2 MGP GATA4 COL1A1
ADAMTS2 RECQL4 GALNS IDUA MATN3 MMP2 ANKRD11 PHYH WDR11 CHST3 BMP2 ARID1A EBP FBXL4 FLNA KDM5C GBA1 SNRPN ARL6 SLCO5A1 LZTFL1 IFT140 WRN FAT4 FAM111A
CSPP1 FGF10 C12orf57 PLOD2 CCDC8 WDPCP HDAC8 BBS4 CUL4B FANCB SALL1 GPC6 TGFB3 FOXG1 TCTN3 GPC4 PSAP SMARCA4 ANKH SPART DHCR7 NTNG1 CTC1 INPP5E P3H1
HS6ST1 HSPG2 SULF1 CDC6 TRIP11 ZNF423 MKKS LIG4 HDAC6 FANCD2 COL1A2 NEK8 EMG1 SLC34A3 COL11A1 RPGRIP1L TGFB1 TMEM67 PDE4D RAD51C SEMA3E ARHGAP31 TBX3 RPGRIP1 TBCE
TBX1 FBN1 IFT122 TBX15 PEX1 RBPJ VIPAS39 EXT1 SLX4 RBM8A TFAP2B FGF8 KCNAB2 SALL4 TBXAS1 GHR ORC1 DYM WDR19 PROKR2 ARID1B CHUK COMT NOG DOLK
OFD1 AHI1 B4GALT7 GPC3 PTH1R SOX9 LRP5 COL11A2 CYP27B1 FGFR3 SIX6 EVC2 ASXL1 TMEM216 MYCN BRCA2 WNT5A FANCM MYBPC1 KIF22 MASP1 SETBP1 EOGT HBA1 NOTCH1
PORCN FGFR1 CRTAP LMBR1 TRIM32 ABCD3 BHLHA9 SBDS SOX10 SMAD4 DYNC2I1 PIGV BBS2 EZH2 TCIRG1 EXT2 RMRP SMARCA2 SPRY4 CCBE1 SF3B4 GABRD MGAT2 AMER1 EVC
HOXA13 WDR81 CPLANE1 NF1 COL10A1 WNT10B CDT1 PAPSS2 EFNB1 CYP2R1 TRAPPC2 FANCI ACVR1 IFT80 SMARCE1 IHH TRPS1 POC1A SLC26A2 HOXD13 DOCK6 FIG4 KISS1R MKS1 FANCE
LBR PDE6D FANCL FGF17 SMARCAL1 EIF4A3 GLA NGLY1 RUNX2 TMEM138 RPS6KA3 BMP4 SHH MECP2 VPS33B ABCA12 FBN2 ECEL1 AGPS NEK1 CHD7 PTHLH TBX22 CDKL5 ROR2
ACAN GDF5 BBS1 COL3A1 ABCC9 HIRA KCNJ8 SC5D PRKAR1A TWIST1 PCYT1A TNNT3 SMARCB1
